tail future spinal cord
Mus musculus, Alliance of Genome Resources curated wild-type expression

Identifier: EMAPA:16755
Parent terms: part of future spinal cord; part of tail central nervous system
Child terms with annotated genes: tail neural plate (20); tail neural tube (62)
Aspect: anatomical structure

Genes expressed here (20):
- Ahnak (AHNAK nucleoprotein): (TS16, immunohistochemistry) PMID:14516657
- Daam2 (dishevelled associated activator of morphogenesis 2): (TS17, RNA in situ) PMID:15533824
- Efnb1 (ephrin B1): (TS17, RNA in situ) PMID:7649373
- Fzd9 (frizzled class receptor 9): (TS17, RNA in situ) PMID:10198163; (TS19, RNA in situ) PMID:10198163
- Gad1 (glutamate decarboxylase 1): (TS15, RNA in situ) PMID:11178105
- Gdf11 (growth differentiation factor 11): (TS18, RNA in situ) PMID:10075854
- Gdnf (glial cell line derived neurotrophic factor): (TS17, RNA in situ) PMID:8808409
- Hes5 (hes family bHLH transcription factor 5): (TS19, RNA in situ) PMID:7836401
- Igdcc3 (immunoglobulin superfamily, DCC subclass, member 3): (TS19, knock-in reporter) PMID:11486040
- Lingo2 (leucine rich repeat and Ig domain containing 2): (TS17, RNA in situ) PMID:18848646
- Msx3 (msh homeobox 3): (TS16, RNA in situ) PMID:8887328
- Ndufb11 (NADH:ubiquinone oxidoreductase subunit B11): (TS17, RNA in situ) PMID:16962385
- Pax6 (paired box 6): (TS17, immunohistochemistry) PMID:9636069
- Rhbdl3 (rhomboid like 3): (TS16, RNA in situ) PMID:11900977
- Sema3a (sema domain, immunoglobulin domain (Ig), short basic domain, secreted, (semaphorin) 3A): (TS16, RNA in situ) PMID:8817451
- Sema5b (sema domain, seven thrombospondin repeats (type 1 and type 1-like), transmembrane domain (TM) and short cytoplasmic domain, (semaphorin) 5B): (TS16, RNA in situ) PMID:8817451
- Shh (sonic hedgehog signaling molecule): (TS15, RNA in situ) PMID:10079236
- Slc35a3 (solute carrier family 35 (UDP-N-acetylglucosamine (UDP-GlcNAc) transporter), member 3): (TS15, RNA in situ) PMID:37053259
- Timeless (timeless circadian clock 1): (TS16, immunohistochemistry) PMID:12950082
- Zfp40 (zinc finger protein 40): (TS17, RNA in situ) PMID:8432396

Further genes annotated to more specific terms (61):
- Cyp26a1 (cytochrome P450, family 26, subfamily a, polypeptide 1)
- Myog (myogenin)
- Sbf2 (SET binding factor 2)
- Pax3 (paired box 3)
- Sfn (stratifin)
- Hoxc13 (homeobox C13)
- Or52e19b (olfactory receptor family 52 subfamily E member 19B)
- Gli2 (GLI-Kruppel family member GLI2)
- Nkx1-2 (NK1 homeobox 2)
- Hes6 (hairy and enhancer of split 6)
- Hoxd13 (homeobox D13)
- Hs6st1 (heparan sulfate 6-O-sulfotransferase 1)
- Cdx4 (caudal type homeobox 4)
- Isl2 (insulin related protein 2 (islet 2))
- Gli1 (GLI-Kruppel family member GLI1)
- Hes3 (hes family bHLH transcription factor 3)
- Pcna (proliferating cell nuclear antigen)
- Ptch1 (patched 1)
- Ezh2 (enhancer of zeste 2 polycomb repressive complex 2 subunit)
- Sall1 (spalt like transcription factor 1)
- Epha1 (Eph receptor A1)
- Dusp6 (dual specificity phosphatase 6)
- Gli3 (GLI-Kruppel family member GLI3)
- Vcan (versican)
- Htr2b (5-hydroxytryptamine (serotonin) receptor 2B)
- Tle4 (transducin-like enhancer of split 4)
- Hoxc11 (homeobox C11)
- Mcc (mutated in colorectal cancers)
- Zic5 (zinc finger protein of the cerebellum 5)
- Grhl3 (grainyhead like transcription factor 3)
- Nefl (neurofilament, light polypeptide)
- Npas3 (neuronal PAS domain protein 3)
- Isl1 (ISL1 transcription factor, LIM/homeodomain)
- Hhip (Hedgehog-interacting protein)
- Pimreg (PICALM interacting mitotic regulator)
- Gpr161 (G protein-coupled receptor 161)
- Foxa2 (forkhead box A2)
- Usp9x (ubiquitin specific peptidase 9, X chromosome)
- Ptf1a (pancreas specific transcription factor, 1a)
- Plxdc2 (plexin domain containing 2)
- Foxn2 (forkhead box N2)
- Dlx5 (distal-less homeobox 5)
- Zic2 (zinc finger protein of the cerebellum 2)
- Gbx2 (gastrulation brain homeobox 2)
- Foxa1 (forkhead box A1)
- Msx1 (msh homeobox 1)
- Sox2 (SRY (sex determining region Y)-box 2)
- Lrrtm4 (leucine rich repeat transmembrane neuronal 4)
- Snrk (SNF related kinase)
- Hoxb13 (homeobox B13)
- Itga6 (integrin alpha 6)
- Fgf8 (fibroblast growth factor 8)
- Hoxd1 (homeobox D1)
- Lin28a (lin-28 homolog A)
- T (brachyury, T-box transcription factor T)
- Lin28b (lin-28 homolog B)
- Gadd45a (growth arrest and DNA-damage-inducible 45 alpha)
- Hoxd11 (homeobox D11)
- Scube3 (signal peptide, CUB domain, EGF-like 3)
- Wnt1 (WNT family member 1)
- Foxd3 (forkhead box D3)
